Set: GOBP_CELL_MORPHOGENESIS
Species: Homo sapiens
Database: MSigDB 2026.2.Hs, GO biological process
Description: cell morphogenesis
Exact source: GO:0000902

Members (745):
ABI2, ABI3, ABITRAM, ABL1, ACTB, ACTBL2, ACTG1, ACTL8, ACTN1, ADAM17, ADAM7, ADAM8, ADCY10, ADGRB1, ADGRB3, ADNP, ADORA2A, AFG3L2, ALCAM, ALDOA, ALS2, AMIGO1, AMOTL2, ANAPC2, ANK3,
ANKRD24, ANKRD27, ANO1, ANOS1, ANXA1, APBB1, APLP1, APLP2, APOE, APP, ARAP1, ARC, ARHGAP15, ARHGAP18, ARHGAP32, ARHGAP33, ARHGAP35, ARHGAP4, ARHGAP44, ARHGEF18, ARHGEF2, ARHGEF25, ARHGEF40, ARHGEF7, ARK2C,
ARL13B, ARMCX5-GPRASP2, ARPIN, ATF4, ATL1, ATOH7, ATP10A, ATP7A, ATP9A, AUTS2, B4GALT5, B4GALT6, BAIAP2, BAMBI, BAP1, BCL11A, BCL9L, BDNF, BIN3, BLOC1S6, BMP7, BMPR2, BOC, BRSK1, BRSK2,
BSG, BTBD3, C12orf57, C15orf62, C9orf72, CACNG7, CAMK2B, CAP1, CAP2, CAPRIN1, CAPRIN2, CASP3, CASP9, CCDC88C, CCK, CCL11, CCL13, CCL2, CCL24, CCL3, CCL7, CD44, CDC42, CDC42EP1, CDC42EP2,
CDC42EP3, CDC42EP4, CDC42EP5, CDH1, CDH10, CDH11, CDH12, CDH13, CDH15, CDH17, CDH18, CDH19, CDH2, CDH20, CDH22, CDH24, CDH26, CDH3, CDH4, CDH5, CDH6, CDH7, CDH8, CDH9, CDHR1,
CDHR2, CDHR3, CDK5, CDK5R1, CDK5R2, CDKL3, CDKL5, CELSR1, CELSR2, CELSR3, CFAP418, CFL1, CHN1, CHODL, CHRNA3, CHRNA7, CHRNB2, CIB1, CLASP2, CLDN3, CLDN4, CLEC1B, CLRN2, CLSTN3, CLU,
CNTN1, CNTN2, CNTN4, CNTN5, CNTN6, CNTNAP1, CNTNAP2, COBL, COCH, COL18A1, CORO1B, CORO1C, CPNE1, CPNE5, CPNE6, CPNE8, CPNE9, CRK, CSF1R, CSPG5, CTNNA2, CTNNB1, CTNND2, CTTN, CUL7,
CUX1, CUX2, CXCL12, CYFIP1, CYFIP2, DAB2IP, DACT2, DAG1, DAPK3, DBN1, DBNL, DCC, DCHS2, DCLK1, DHX36, DICER1, DIP2A, DIP2B, DISC1, DLG1, DLG4, DMD, DMTN, DNM2, DNMBP,
DOCK10, DOCK7, DPYSL5, DRAXIN, DRD2, DSCAM, DSCAML1, DTNBP1, DVL1, DVL2, DVL3, ECE1, EDN1, EDN2, EDN3, EDNRA, EEF2K, EFHC2, EFNA1, EFNA2, EFNA3, EFNA4, EFNA5, EFNB1, EFNB2,
EFNB3, EIF2AK4, EMB, ENAH, ENPP2, EPB41L3, EPHA10, EPHA2, EPHA3, EPHA4, EPHA5, EPHA6, EPHA7, EPHA8, EPHB1, EPHB2, EPHB3, EPHB6, EPS8, ERMN, EVL, EZR, F11R, FAM171A1, FARP1,
FAT3, FAT4, FBXW8, FERMT2, FES, FEZ1, FEZ2, FGD1, FGD2, FGD3, FGD4, FGD5, FGD6, FGF13, FGF8, FGFR2, FGR, FLNA, FLRT1, FLRT3, FMNL1, FMNL2, FMNL3, FOXB1, FRY,
FRYL, FYN, FZD3, FZD4, GAP43, GAS7, GATA1, GDI1, GDNF, GFRA3, GLI2, GOLGA4, GORASP1, GPM6A, GPRASP3, GREM1, GRHL2, GRIP1, GRM5, GSK3B, HCK, HECW1, HECW2, HEXB, HMCN2,
HPN, IGF2BP1, IGSF9, IL1RAPL1, ILK, IMPACT, ISL1, ISL2, ISLR, ISLR2, ITGA1, ITGA4, ITGB1, ITGB2, ITPR1, ITSN2, JUP, KALRN, KANK1, KCTD12, KDR, KIAA0319, KIAA1755, KIF13B, KIF1A,
KIF20B, KIF21A, KIF5C, KIFBP, KIT, KLF7, KLK8, KNDC1, L1CAM, LGI1, LGR6, LHX1, LHX9, LIMK1, LLGL1, LLPH, LMO4, LPAR1, LRATD1, LRP2, LRP4, LRP8, LRRC4C, LRRK2, LST1,
LUZP1, LYPLA2, LZTS1, LZTS3, MACF1, MAG, MAGI1, MAP1A, MAP1B, MAP1S, MAP2, MAP2K1, MAP3K13, MAP6, MAPK8IP2, MAPRE3, MAPT, MARK2, MCF2, MDK, MED1, MEF2A, MEF2C, MEGF8, MET,
METRN, METTL3, MFSD2A, MICOS10-NBL1, MINK1, MIR21, MKLN1, MOV10, MPIG6B, MPL, MSN, MSX1, MT3, MUL1, MYCBP2, MYH10, MYH14, MYH9, MYO10, MYO16, MYO3B, MYO9A, MYO9B, MYOT, MYPN,
NBEAL2, NBL1, NCAM1, NCKAP1, NCKAP1L, NECTIN1, NEDD4, NEDD4L, NEFH, NELL2, NEO1, NEXN, NF2, NFASC, NFIA, NFIB, NGEF, NGF, NHERF1, NLGN1, NLGN3, NOTCH1, NOTCH2, NOTCH3, NOVA2,
NOX4, NPR2, NPTN, NPTX1, NRCAM, NRDC, NRN1, NRN1L, NRP1, NRP2, NRXN1, NRXN3, NSMF, NTF3, NTF4, NTN1, NTN3, NTN4, NTNG1, NTNG2, NTRK1, NTRK2, NUMBL, NYAP1, NYAP2,
OBSL1, OLFM1, OPHN1, OSTN, OTX2, P2RY1, PACSIN1, PACSIN2, PAFAH1B1, PAK1, PAK2, PAK3, PALLD, PALM, PALM2AKAP2, PALM3, PALMD, PARD3, PARD6B, PARP6, PARVA, PARVB, PARVG, PAX2, PDLIM5,
PDPN, PDZD7, PEAK3, PGRMC1, PHACTR1, PHOX2B, PITPNA, PKHD1, PLA2G10, PLAA, PLEC, PLEKHG4, PLEKHG4B, PLPPR4, PLS1, PLXNA1, PLXNA3, PLXNA4, PLXNB1, PLXNB2, PLXNB3, PLXNC1, PLXND1, POF1B, POPDC1,
POSTN, POTEE, POTEF, POTEI, POTEJ, POTEKP, POU4F1, POU4F2, PPFIA2, PPP1R12A, PPP1R12B, PPP1R12C, PPP1R8, PPP3CB, PRAG1, PRICKLE1, PRKCA, PRKCQ, PRKDC, PRKG1, PRKN, PROX1, PROX2, PTCH1, PTEN,
PTK2, PTK2B, PTK7, PTN, PTPRD, PTPRH, PTPRJ, PTPRM, PTPRO, PTPRS, RAB10, RAB21, RAB25, RAB3A, RAB8A, RAC1, RAC2, RAC3, RAP2A, RAPGEF2, RASA1, RASAL1, RB1, RDX, RELN,
REST, RET, RGMA, RHOBTB1, RHOBTB2, RHOG, RIC1, RILPL1, RILPL2, RIMS1, RIMS2, RNF157, RNF6, ROBO1, ROBO2, ROBO3, ROBO4, ROCK1, RPS6KA5, RREB1, RTN4, RTN4R, RUFY3, RYK, S100A6,
S100B, SARM1, SCN11A, SCN1B, SDC2, SEMA3A, SEMA3B, SEMA3C, SEMA3D, SEMA3E, SEMA3F, SEMA3G, SEMA4A, SEMA4B, SEMA4C, SEMA4D, SEMA4F, SEMA4G, SEMA5A, SEMA5B, SEMA6A, SEMA6B, SEMA6C, SEMA6D, SEMA7A,
SEPTIN7, SGK1, SH3GL2, SHANK1, SHANK3, SHH, SHOX2, SHROOM1, SHROOM3, SHTN1, SIAH1, SIN3A, SIPA1L1, SIPA1L3, SKIL, SLC23A2, SLC30A1, SLC39A12, SLC9A6, SLIT1, SLIT2, SLIT3, SLITRK1, SLITRK2, SLITRK3,
SLITRK4, SLITRK5, SLITRK6, SMAD3, SMN1, SMN2, SMO, SMURF1, SNX1, SNX2, SNX32, SOD1, SOS1, SPARC, SPAST, SPG11, SPI1, SPINT2, SPP1, SPRY3, SPTA1, SPTB, SPTBN4, SRC, SRCIN1,
SRGAP2, SS18L1, SSH1, SSNA1, ST8SIA2, STAU2, STC1, STK11, STK4, STRC, STXBP1, SULT4A1, SYNE3, SYT1, SYT17, SYT2, SYT3, SYT4, SZT2, TANC2, TAOK2, TBC1D24, TBCCD1, TBCD, TENM1,
TENM2, TENM3, TENM4, TGFB2, THY1, TIAM1, TIAM2, TMEM106B, TMEM108, TMEM216, TNIK, TNN, TNR, TPM1, TPM4, TPRN, TRAK1, TRAK2, TRIM46, TRIO, TRPC5, TRPV2, TSC22D4, TSKU, TUBA1A,
TUBB1, TUBB2B, TUBB3, TUNAR, TWF2, UBB, UGT8, ULK1, ULK2, UNC13A, UNC5A, UNC5B, UNC5C, UNC5D, UNK, USP33, USP9X, VANGL2, VASP, VDR, VEGFA, VHL, VIL1, VIM, VPS33A,
VPS54, VSIG1, WASF1, WASL, WDPCP, WDR1, WHRN, WNT3, WNT5A, WNT7A, WNT7B, YTHDF1, YTHDF2, YWHAH, ZDHHC15, ZDHHC17, ZFPM1, ZFYVE27, ZNF335, ZNF365
